# dysplastic nevus syndrome

Organism: Danio rerio
Source: Alliance of Genome Resources disease annotations
Evidence codes: IEA electronic annotation

A syndrome that is characterized by the presence of multiple dysplastic nevi (atypical moles) and a history of melanoma in two family members.

Associated genes (1):
- cdkn2 (cyclin dependent kinase inhibitor 2): implicated via orthology, IEA based on CDKN2A (Hsa), Cdkn2a (Mmu)

Identifier: DOID:10041
Synonyms: B K mole syndrome; dysplastic nevi; dysplastic nevus; familial atypical multiple mole-melanoma; FAMMM; FAMM syndrome
Parent terms: is a autosomal dominant disease; is a syndrome; is a Nevus; is a Hereditary Neoplastic Syndromes
